Organism: Drosophila melanogaster
Source: Alliance of Genome Resources curated wild-type expression

Genes expressed here (3):
- Ddc (Dopa decarboxylase): (adult stage, in situ reporter) PMID:29642019
- oc (ocelliless): (adult stage, immunohistochemistry) PMID:21999236
- ple (pale): (adult stage, in situ reporter) PMID:29642019; (adult stage, in situ reporter) PMID:19597562; 4 more

Structure: dopaminergic PPL2c neuron
A dopaminergic neuron whose cell body is located in a cluster of approximately 2 cell bodies in the cortex of the posterior lateral protocerebrum of the adult brain (Mao and Davis, 2009).
Identifier: FBbt:00100221
Synonyms: adult dopaminergic PPL2d neuron; PPL2c; PPL2c cluster neuron; protocerebral posteriolateral dopaminergic cluster neuron 2c; protocerebral posterior lateral dopaminergic cluster neuron 2c; TH-positive posteriolateral dopaminergic cluster neuron 2c
Parent terms: is a supraesophageal ganglion neuron; is a anterior ectoderm derivative; is a primary neuron; is a adult dopaminergic neuron; is a adult CNS neuron; part of adult brain
